hES H9
Homo sapiens, Enrichr library Tissue Protein Expression from ProteomicsDB

Set type: proteins with high abundance in a cell line or tissue by mass spectrometry
Resource: https://www.proteomicsdb.org/

Genes (301):
ACOT6, ACSM4, ACTL6B, ACTL8, ADAMTS19, ALLC, AMZ1, ANKDD1B, ANKMY1, ANKRD16, ANKRD26P1, ANKRD30BL, ANKRD42, APLNR, ARHGAP36, ARL10, ARL13A, ARRDC4, AXIN2, B4GALT6, BACE1, BACH2, BARHL2, BATF3, BCL7B,
BMP5, BSN, C12orf76, C15orf61, C15orf62, C1QTNF12, C1QTNF4, C2CD4B, C2orf68, C3orf70, C6orf163, CACNG7, CALR3, CALY, CCNO, CD96, CDK8, CDX1, CDY2A, CHRNA9, CIMIP1, CLDN15, CLEC2L, CLLU1-AS1, CNR1,
CRCT1, CRHR1, CRLF2, CSF2RB, CTAGE9, CTC1, CWH43, CX3CR1, CYP46A1, DCT, DDI2, DLX1, DNAJC14, DPRX, DRC11, DUSP18, DVL1, EDAR, EDN1, ENPP7, ENTREP2, ERMN, ETV4, EZH1, FAM124B,
FAM167A, FAM78B, FAM90A2P, FANCA, FER1L4, FFAR2, FIBCD1, FOSL1, FOXM1, FRMD6-AS1, FSIP1, FTH1P19, FUZ, G0S2, GARIN1B, GIN1, GJA4, GMCL2, GPR149, GPR63, GRIN2B, GRM2, GTF2IRD2, GUSBP1, H2BW2,
HCFC1R1, HDC, HJV, HLF, HOXA11, HOXA2, HOXC10, HOXC4, HOXC5, HRH3, HS3ST6, HTR1B, HTR3C, ICOS, IER5L, IFI27L2, IGDCC3, IL17F, IL20RA, IL36R, IL5, INS, IRAK2, IRGM, IRX5,
JAG2, JPH3, JPH4, KCNA10, KCNK6, KCNQ3, KLF7, KNCN, KREMEN2, LGR4, LHFPL3, LINC00299, LINC00472, LIPM, LNX2, LRIG2, LRIT2, LTB4R, LY96, MAGEC2, MAPK8IP1, MARCHF9, METTL2A, MFAP3, MIER2,
MMP20, MMP24, MOSPD1, MRFAP1L1, MSX1, MYOCD, NAT9, NKX2-8, NKX3-1, NLRP3, NLRP5, NR1H2, NR1I2, NRARP, NTSR1, OR10A7, OR14K1, OR4K17, OSGIN1, OSTM1, OTOG, OVOL1, PABPC1L2A, PADI6, PANX2,
PAQR4, PCDHA5, PCDHGB3, PCDHGB4, PCNX1, PDE1A, PDGFC, PDIK1L, PELI1, PET117, PGLYRP3, PLCH2, PLPP7, POLE2, POLH, POU3F3, PPARGC1B, PPP1R3F, PRAME, PRKAG3, PRKY, PRRG2, PRSS50, PSMB11, PTCD2,
PTH2R, RAD52, RARB, RASGEF1A, RBM46, RHEX, RHOU, RNF111, RNF125, RNF166, RNF24, RPP21, SAP25, SAT1, SCGB2A2, SERTAD4, SGK1, SGK2, SH2B3, SH2D1B, SHCBP1L, SLC10A4, SLC14A2, SLC18A1, SLC28A2,
SLC32A1, SLC49A3, SLC4A10, SLC52A3, SLC7A14, SOX14, SP5, SPATA6L, SPATA8, SRARP, SSTR2, STOML1, SULT6B1, SYT13, TAS2R60, TFCP2L1, TGIF1, THRSP, TICAM2, TLE2, TMEM169, TMEM18, TMEM202, TMEM233, TMEM234,
TMEM273, TMEM62, TMPRSS11F, TNFRSF11A, TP53I13, TRIL, TRIM58, TRIM8, TRPM6, TTLL1, TTLL13, TUB, TUBE1, TYW1B, UBXN10, UQCRFS1P1, USHBP1, USP51, USP6, VN1R1, VSX1, WFDC1, WFDC5, ZBED11, ZBED8L,
ZBTB8B, ZCCHC18, ZDHHC4, ZFP2, ZFP82, ZFP92, ZKSCAN4, ZMAT3, ZNF114, ZNF311, ZNF383, ZNF396, ZNF471, ZNF501, ZNF536, ZNF560, ZNF56P, ZNF576, ZNF610, ZNF630, ZNF684, ZNF726P1, ZNF729, ZNF816, ZSCAN12,
ZXDC
